# Osteoarthritis

Organism: Homo sapiens
Source: miEAA, miRWalk Diseases mature

microRNAs (5):
hsa-miR-124-3p, hsa-miR-140-5p, hsa-miR-22-3p, hsa-miR-27a-3p, hsa-miR-27b-3p
